MP:0001154 seminiferous tubule degeneration
Mus musculus, Enrichr library MGI Mammalian Phenotype 2017

Set type: genes associated with a phenotype

Genes (66):
Hsd17b4, Safb, Kif18a, Vrk1, Kiss1r, ZNF384, Bmp8a, Nhlh2, Vip, Hip1, Clcn2, Atm, Ranbp9, Alms1, Vipr2, Hormad1, Alkbh1, Fancc, Ppm1d, Wwox, E2f1, Tbpl1, Taf4b, Ehd1, Rara,
Rnf8, Bmp4, Ing2, Xpa, Ybx3, Rxrb, Polg, Amhr2, Pin1, Bmp8b, Cnot7, Ahr, Ovol1, Hoxa10, Faap20, Nr0b1, Mgat5b, Mov10l1, Rad18, Mad2l2, Pum2, M1ap, Akt1, Usp1, Tinf2,
B4galnt1, Zbtb16, Nr2c2, Bmyc, Adipor2, Arid5b, Fanca, Camk4, Ret, Nr5a1, Aspm, Esr1, Npc1, Pcyt1b, Kcnj6, Dnaja1
